# negative regulation of cell cycle G2/M phase transition

Organism: Homo sapiens
Source: Gene Ontology annotations
Aspect: biological process
Evidence codes: IDA direct assay; IMP mutant phenotype

Any signaling pathway that decreases or inhibits the activity of a cell cycle cyclin-dependent protein kinase to modulate the switch from G2 phase to M phase of the cell cycle.

Genes annotated directly (2):
- MACROH2A1 (macroH2A.1 histone): involved in, IMP PMID:22194607
- ATF5 (activating transcription factor 5): involved in, IDA PMID:22528486

Further genes annotated to more specific terms (70):
- ABRAXAS1 (abraxas 1, BRCA1 A complex subunit)
- ATM (ATM serine/threonine kinase)
- ATR (ATR checkpoint kinase)
- AURKB (aurora kinase B)
- AVEN (apoptosis and caspase activation inhibitor)
- BABAM1 (BRISC and BRCA1 A complex member 1)
- BABAM2 (BRISC and BRCA1 A complex member 2)
- BARD1 (BRCA1 associated RING domain 1)
- BLM (BLM RecQ like helicase)
- BRCA1 (BRCA1 DNA repair associated)
- BRCC3 (BRCA1/BRCA2-containing complex subunit 3)
- BRSK1 (BR serine/threonine kinase 1)
- CDC14B (cell division cycle 14B)
- CDC7 (cell division cycle 7)
- CDK1 (cyclin dependent kinase 1)
- CDK5RAP3 (CDK5 regulatory subunit associated protein 3)
- CDKN1A (cyclin dependent kinase inhibitor 1A)
- CHEK1 (checkpoint kinase 1)
- CHFR (checkpoint with forkhead and ring finger domains)
- CHMP4C (charged multivesicular body protein 4C)
- CLSPN (claspin)
- DBF4 (DBF4-CDC7 kinase regulatory subunit)
- DONSON (DNA replication fork stabilization factor DONSON)
- DTL (denticleless E3 ubiquitin protein ligase adapter)
- ETAA1 (ETAA1 activator of ATR kinase)
- FHL1 (four and a half LIM domains 1)
- FOXN3 (forkhead box N3)
- FZR1 (fizzy and cell division cycle 20 related 1)
- GPR132 (G protein-coupled receptor 132)
- GTPBP4 (GTP binding protein 4)
- HEXIM2 (HEXIM P-TEFb complex subunit 2)
- HUS1 (HUS1 checkpoint clamp component)
- HUS1B (HUS1 checkpoint clamp component B)
- IER3 (immediate early response 3)
- INIP (INTS3 and NABP interacting protein)
- INTS3 (integrator complex subunit 3)
- MBTPS1 (membrane bound transcription factor peptidase, site 1)
- MIIP (migration and invasion inhibitory protein)
- MIR195 (microRNA 195)
- MIR19B1 (microRNA 19b-1)
- MRE11 (MRE11 double strand break repair nuclease)
- MRNIP (MRN complex interacting protein)
- NABP1 (nucleic acid binding protein 1)
- NABP2 (nucleic acid binding protein 2)
- NAE1 (NEDD8 activating enzyme E1 subunit 1)
- NBN (nibrin)
- NOP53 (NOP53 ribosome biogenesis factor)
- PABIR1 (PP2A Aalpha (PPP2R1A) and B55A (PPP2R2A) interacting phosphatase regulator 1)
- PDIK1L (PDLIM1 interacting kinase 1 like)
- PINX1 (PIN2 (TERF1) interacting telomerase inhibitor 1)
- PKMYT1 (protein kinase, membrane associated tyrosine/threonine 1)
- PLK1 (polo like kinase 1)
- RAD17 (RAD17 checkpoint clamp loader component)
- RAD21 (RAD21 cohesin complex component)
- RAD50 (RAD50 double strand break repair protein)
- RBBP8 (RB binding protein 8, endonuclease)
- RFPL1 (ret finger protein like 1)
- RINT1 (RAD50 interactor 1)
- STK35 (serine/threonine kinase 35)
- TAOK1 (TAO kinase 1)
- TAOK2 (TAO kinase 2)
- TAOK3 (TAO kinase 3)
- TICRR (TOPBP1 interacting checkpoint and replication regulator)
- TOPBP1 (DNA topoisomerase II binding protein 1)
- TRIM39 (tripartite motif containing 39)
- UIMC1 (ubiquitin interaction motif containing 1)
- VPS4A (vacuolar protein sorting 4 homolog A)
- WEE1 (WEE1 G2 checkpoint kinase)
- ZFYVE19 (zinc finger FYVE-type containing 19)
- ZNF830 (zinc finger protein 830)

Identifier: GO:1902750
Synonyms: down regulation of cell cycle G2/M phase transition; down-regulation of cell cycle G2/M phase transition; downregulation of cell cycle G2/M phase transition
Parent terms: is a negative regulation of cell cycle phase transition; is a regulation of cell cycle G2/M phase transition
Regulates: negatively regulates cell cycle G2/M phase transition
Child terms with annotated genes: negative regulation of G2/M transition of mitotic cell cycle (70); negative regulation of G2/MI transition of meiotic cell cycle (3)
